Relations of Homo sapiens TMEM87B in curated interaction databases, through Pathway Commons

TMEM87B interacts with BTNL8 (BioGRID) [PMID 26186194]; CANX (BioGRID) [PMID 35271311]; CD3D (BioGRID) [PMID 33961781]; CHRNB2 (BioGRID) [PMID 33961781]; CHRNB4 (BioGRID) [PMID 33961781]; ENTPD7 (BioGRID) [PMID 33961781]; HFE (BioGRID) [PMID 33961781]; HNF4A (BIND) [PMID 14988562]; IPPK (IntAct/BioGRID) [PMID 28514442, 33961781]; KLRC2 (BioGRID) [PMID 33961781]; LPAR1 (BioGRID) [PMID 26186194]; RRBP1 (IntAct/BioGRID) [PMID 30021884]; ST14 (BioGRID) [PMID 33961781]; TMED6 (IntAct/BioGRID) [PMID 28514442]; VIPR1 (BioGRID) [PMID 33961781].